# primary ciliary dyskinesia 52

Organism: Homo sapiens
Source: Alliance of Genome Resources disease annotations
Evidence codes: IAGP association of genotype and phenotype

A primary ciliary dyskinesia characterized by laterality defects and mild respiratory symptoms due to subtle ciliary beating defects that has material basis in homozygous or compound heterozygous mutation in the DAW1 gene on chromosome 2q36.

Associated genes (1):
- DAW1 (dynein assembly factor with WD repeats 1): implicated, IAGP

Identifier: DOID:0070765
Synonyms: CILD52; DAW1-related disorder; primary ciliary dyskinesia 52, with or without situs invertus
Parent terms: is a autosomal recessive disease; is a primary ciliary dyskinesia
